neurotransmitter receptor transport, endosome to plasma membrane
Rattus norvegicus, Gene Ontology annotations

The directed movement of neurotransmitter receptor from the endosome to the plasma membrane in transport vesicles.

Identifier: GO:0099639
Parent terms: is a neurotransmitter receptor transport to plasma membrane; is a endosome to plasma membrane protein transport
Child terms with annotated genes: neurotransmitter receptor transport, endosome to postsynaptic membrane (11)
Aspect: biological process
Evidence codes: IDA direct assay; IEA electronic annotation; IMP mutant phenotype; ISO sequence orthology

Genes annotated directly (2):
- Myo5b (myosin Vb): involved in, IDA (occurs in glutamatergic synapse; occurs in hippocampal formation) PMID:18984164; IMP (occurs in glutamatergic synapse; occurs in hippocampal formation) PMID:18984164
- Vps35 (VPS35 retromer complex component): involved in, IEA; ISO

Further genes annotated to more specific terms (10):
- Erbin (erbb2 interacting protein)
- Grip1 (glutamate receptor interacting protein 1)
- Grip2 (glutamate receptor interacting protein 2)
- Lrrc1 (leucine rich repeat containing 1)
- Lrrc7 (leucine rich repeat containing 7)
- Nsg1 (neuronal vesicle trafficking associated 1)
- Rab11a (RAB11a, member RAS oncogene family)
- Rab8a (RAB8A, member RAS oncogene family)
- Scrib (scribble planar cell polarity protein)
- Vamp4 (vesicle-associated membrane protein 4)
